Disease: islet cell tumor
Species: Drosophila melanogaster
Database: Alliance of Genome Resources disease annotations
Description: A pancreatic cancer that is located in the pancreatic islet cells.
Identifier: DOID:1799
Synonyms: endocrine pancreas cancer; islet cell neoplasm; islet cell tumour; islet of Langerhans tumor; malignant pancreatic endocrine tumor; malignant pancreatic endocrine tumour
Parent terms: is a neuroendocrine tumor; is a pancreatic cancer; is a Pancreatic Neoplasms
Child terms with annotated genes: pancreatic endocrine carcinoma (9); non-functioning pancreatic endocrine tumor (1)
Evidence codes: IEA electronic annotation

Associated genes (3):
- Cdk4 (Cyclin-dependent kinase 4): marker via orthology, IEA based on CDK4 (Hsa)
- XNP (XNP): marker via orthology, IEA based on ATRX (Hsa)
- Daxx (Daxx-like protein): implicated via orthology, IEA based on DAXX (Hsa)

Further genes annotated to more specific terms (8):
sut2, AstC-R1, sut3, agt, InR, Mnn1, CG7882, sut1
